Set: MP_ABNORMAL_WHITE_ADIPOSE_TISSUE_MORPHOLOGY
Species: Mus musculus
Database: MSigDB 2026.2.Mm, Mammalian Phenotype Ontology
Description: any structural anomaly of the connective tissue consisting of fat-storing cells and arranged in lobular groups or along minor blood vessels
Exact source: MP:0002970

Members (323):
Acacb, Dnajb4, Ifrd1, Sim1, Hnf1a, Cav1, Hells, Eepd1, Pnliprp1, Npy6r, Npy2r, Arv1, Ghr, Cidea, Otp, Nos3, Creb3, Arhgap5, Abca7, Selenov, Adamts17, Adipor1, Nos2, Cmklr2, Plin2,
Pck1, Lrrc8c, Ppa1, Sgms1, Ces1g, Pik3c2a, Pcna, Mapk8, Gpsm1, Crhr2, Vegfb, Prmt3, Enpp1, Arrdc3, Npffr2, Aida, Cideb, Gusb, Hdc, Tbc1d4, Mcoln1, Mtfmt, Coprs, Rassf9, Insig1,
Kdm3a, Ehd2, Fgf21, Myc, Ncoa3, Opa3, Wdr13, Fgl1, Pon3, Otud3, Hr, Pnpla2, Alms1, Cxcl14, Ninj2, Lipe, Bmal1, Ncor2, Maf1, Ptpn11, Gabbr1, Zfp469, Rps6ka3, Mir22, Lztfl1,
Zmpste24, Acot13, C1qtnf1, Lgals12, Cacna1c, Mir378a, Epg5, Ces1d, Sh3pxd2b, B4galt1, Sh3kbp1, Lep, Pik3r1, Gk5, Apmap, Ntsr1, Dhcr24, Cbl, Gpd2, Abhd6, E2f3, Pgrmc1, Mrap2, Gprc6a, Adcyap1,
Fcor, Bag3, Itprid2, Sertad2, Or12d17, Ccdc92, Dock7, Crtc3, Ark2n, Sirt1, Pkp1, Gip, Tkt, Arhgap1, Bscl2, Brs3, Osmr, Serpine1, Cnot6l, Pnpla7, Pou3f2, Lmna, C1qtnf2, Slc25a24, Hif1an,
Cspg4, Arid5b, Dsg3, Phf6, Ucp1, Angptl6, Steap4, Lipa, Snrk, Crebbp, Fabp5, C3, Gucy2c, Plaat1, Lef1, Abcg8, Krt71, Cisd2, Leprot, Tmeff2, Saa3, Esrra, Agtr2, Gcgr, Abcg5,
Kcnj11, Smtn, Serpina3c, Sprtn, Fbn1, Zbtb22, Tgfb1, Cebpa, Plin1, Aebp1, C2cd5, Adipoq, Cdkn1a, Lncpint, Nr1h4, Mc3r, Pparg, Lypd3, Lpin1, Lpo, Ercc1, Dguok, Gm16364, Ebf1, Ifrd2,
Fen1, Clstn3, Braf, Htr2c, Chd2, Npr3, Agtrap, Lnpep, Ccny, Amer1, Col5a3, Cnot3, Sqstm1, Sik2, Zdhhc13, Scd1, Psmb10, Cby1, Sirt7, Hat1, G0s2, Esr1, Ppard, Gdf3, Reep1,
Fam13a, Pla2g1b, Foxa3, Apoc3, Fto, Sln, Ptpn1, Ccdc3, Tlr2, Mbd5, Mark3, Agpat2, Prkag2, Rbl1, Polg, Npy4r, Il18, Eif4ebp1, Ap1s2, Dnajc15, Lncenc1, Zfp516, Tbc1d1, Lbr, Nr2c2,
Gatm, Asap1, Atm, Sik3, Opn3, Mlxipl, Ankrd26, Fmo5, Adgra1, Rps9, Tk2, Cdkn1b, Vgf, Akt2, Samd4, Phyh, Mark2, Ffar4, Cyp19a1, Nipbl, Adcy3, Eprs1, Alkal2, Lcn2, Plaat3,
Ache, Prdx3, Ncor1, Rab18, Igf2bp2, Crtc1, Ewsr1, Rln3, Ins2, Lepr, Mpv17, Rapgef3, Apol6, Efemp1, Hrh1, Ikbkg, Impact, Glra1, Stim1, Plscr3, Csf2, Trpv1, Trp53, Twist2, Lyplal1,
Aldh18a1, Terf2ip, Abhd15, Hsd11b1, Zfp36, Pcsk1, Pyy, Oma1, Lclat1, Rai1, Dgat2, Cidec, Dsg4, Ppargc1b, Pycr2, Cyp4x1, Cdkal1, Il11, Pgf, Angptl2, Arhgef11, Gdf15, Trib1, Snap25, Phf2,
Mfsd2a, Sirt6, Igfbp3, Bub1b, Naxd, Gh, Sra1, Foxo6, Htr4, Id2, Kl, Brca1, Akr1b7, Gnas, Prlh, Pdyn, Mpzl3, Prkar2b, Plin3, Ksr1, Gpr45, Rhbdf1, Aktip
